melanotic neurilemmoma
Homo sapiens, Harmonizome dataset DISEASES Text-mining Gene-Disease Association Evidence Scores

Set type: disease
Association: gene-disease associations from automated text-mining of biomedical literature
Measurement: association by text-mining

Genes (16):
PRKAR1A, MYH8, MLANA, ASMTL, NHERF1, GNAQ, NF2, DSP, B3GAT1, CD34, PMEL, TYR, LYZ, ENO2, GFAP, NF1
